TCF21
Homo sapiens, Harmonizome dataset JASPAR Predicted Human Transcription Factor Targets 2025

transcription factor 21. TCF21 encodes a transcription factor of the basic helix-loop-helix family. The TCF21 product is mesoderm specific, and expressed in embryonic epicardium, mesenchyme-derived tissues of lung, gut, gonad, and both mesenchymal and glomerular epithelial cells in the kidney. Two transcript variants encoding the same protein have been found for this gene. [provided by RefSeq, Jul 2008] (NCBI Entrez Gene Database, 6943)

Link: https://ncbi.nlm.nih.gov/gene/6943
Set type: transcription factor
Association: target gene-transcription factor associations predicted using known transcription factor binding site motifs
Measurement: association by computational motif search

Genes (816):
RGS14, CLDN12, EFCAB13, UGT2A2, WNT16, H4C15, NT5C1B-RDH14, CT45A8, OR4F17, SLC39A13-AS1, MRAS, CXXC1, PYDC5, KLK1, GYPE, OR4D1, PNKD, SMAD4, GUCA2A, BOLA2B, LCE7A, CLDN18, GPR151, DEFB134, GSDMB,
TMEM209, PRKG1, MOGAT2, OR56B2, DHX34, CFHR5, RGS18, MEP1A, SCD, CCM2, IAPP, LUM, CLEC1B, KIF5A, ZNF211, BUB1B-PAK6, ZNF547, FGFRL1, DNAJC12, KRT34, SCAPER, CDKN1B, SLC26A3, KCNMB3, MCMDC2,
RNASE3, STK32A, ARF6, ZNF658, CNGB3, MYH15, TTLL3, RGPD5, OR56A4, CCDC112, HSPA2, NFIA, NRSN1, ZNF140, OR52L1, MINDY4B, ANTXR2, FBF1, LILRB1, OR6N2, GUCA1ANB-GUCA1A, MIPEP, TREM2, TPD52L1, SPDYE8,
GFRA1, LNC-LBCS, CHI3L2, OR10J4, ENPP6, PMPCB, UBE2NL, DUSP28, PRPS1L1, STATH, ZNF155, PUS3, S100A2, MYOZ2, KRT36, MAS1L, IQCF1, RNASE1, FNDC8, RAD51D, RGS20, DAZL, ANKFN1, DGKB, FBN2,
GALNT17, DEPTOR, HBS1L, SOAT2, CXCR6, PRR23D2, ERICH2, KLF17, DDHD2, SLCO1B1, DDX18, GET1, SEC16B, HDHD5, CHRNA6, POLA1, LGALS3, GTPBP6, CELA1, HTN1, OR8H1, HNRNPA1L2, NLRP8, SH2B3, ZKSCAN2,
PLEKHG5, OR11H12, OR11H1, PECAM1, UBAP1L, AREL1, FCF1, POTEB3, PI15, OR51B2, RAD54L2, GCNT7, COBLL1, MUCL3, OR10J1, ISG20, FOXR2, ASAH2, PPIP5K2, GIN1, BPY2C, CPA4, SPAAR, HLA-DOB, CIMAP2,
NANOS2, FMC1-LUC7L2, KPNA2, IMPDH2, KRT33B, SPRR5, MYADM, ZBED1, FAM90A19, TSSK1B, OR5AP2, ANKDD1B, LUZP2, CYP4Z1, PDXP, SSX4, FATE1, DEF6, OR2G2, DNPEP, FSIP1, OR8B2, CD101, CD200R1L, PYROXD2,
SPANXA2, OMG, IFIT1B, KCNJ2, TAC4, ADGRG7, UBL5, FBXL12, FCRLB, ZNF735, CDH26, PRAM1, RCSD1, MAPK8, IFTAP, MS4A10, ZSCAN16, USP18, CCAR1, ARL8B, CCL11, INSC, FAM228A, YKT6, CD44,
STARD5, PALMD, RFT1, FRMPD4, RGS21, TNFAIP6, OR52B4, ITM2C, CSF2RB, IL12RB1, OLFML3, R3HCC1, GNE, AQP4, IL17F, PLA2G5, PLS1, STK26, CLDN20, CCL15, SENP2, BNIP3L, KCNA2, VCX, TTR,
KLHL10, CTNNAL1, OR4F15, NOX5, KCNN2, KRTAP22-2, SERPINA12, GYPB, RIOX2, FOXO4, FAM217A, FAM13B, SERPINB7, CYP4X1, PODXL2, CNTNAP2, OR9Q1, TCF12, ELMO2, GLYATL3, MSR1, PROKR1, RBMXL3, AKR1C3, DIRAS3,
SUMF2, KIAA1210, UBXN4, MRPL50, TECPR1, SPIN2A, OR8G3, APOF, CILP, MRGPRE, TRHDE, TSHZ1, SNX31, TNMD, KRTAP3-2, OR1Q1, TCEAL6, ZNF738, OR2G6, SNX20, RAB41, ASIC1, FBXW8, AZGP1, KCNJ15,
NOMO1, NOMO3, TRIM49D2, NR5A2, TRIM29, DHRS9, LOC107987479, STK31, ZNF358, TMEM145, MYMK, AMTN, SPIC, CALHM5, ABCD2, NOL10, SPATS2, RCAN2, CDH17, TMC2, GPAM, SLC22A1, CA3, A4GNT, UTP6,
DCAF12, CPNE6, SIDT1, OLFM3, TRPV6, CR2, KRTAP19-3, PSMB2, RTF1, XAB2, OR4N4, DUSP22, N4BP3, ZNF761, ADGRE2, GREM2, NAV3, LRRC8B, RNASE2, STRIP1, TMEM131L, IL20, RUBCN, RAB14, ZNF778,
CYP17A1, ICE1, RAMACL, XRCC4, MUC21, GNAT3, SLC31A1, GDAP1L1, THSD1, BAG1, GBA3, ABLIM3, RPL10L, GORASP1, HTATIP2, CHMP5, OR10D3, LECT2, PPP1R21, OR1L6, CFAP126, PMM2, GCC1, USP40, TCIM,
ZNF396, MTMR1, SMIM11, OR56B1, DOK7, CXXC5, DEFB119, RNF14, REP15, AMELX, CSNK2A3, OXNAD1, DPH3, DNAJB8, TCAIM, TFEC, GEN1, RTP1, HEPACAM2, NAT8, AOC1, NAALADL1, PSMC2, UBXN10, JCHAIN,
GPSM3, TAS2R19, DNTT, C1QA, MYNN, ZNF536, SMPD1, SIRPG, KRTAP12-1, OR14K1, KRTAP2-3, CTU1, SSU72L3, SSU72L5, SETD1A, SLC35A2, PTPRA, TTF2, SPADH, RASSF4, RPL9, LIAS, SLC25A46, WDR41, ERP27,
SCYGR6, CCDC85A, CHMP4C, DEFB104A, LTO1, ADGRL2, SPATA31E1, RINL, PWWP3B, PSMD3, CARD18, OR52B6, ICAM4, TLR7, IGBP1, DDX17, SPTLC3, H1-7, RNF148, FMO3, TAB2, MAP3K19, ZFYVE26, ASTL, CAVIN4,
ZSCAN5C, RPS21-DT, UPK3BL1, ZNF800, RALGPS2, OR9G9, CD207, BMP15, CBR3, BPIFB4, SMR3A, CFHR3, INPP1, XIRP2, CD1D, SNTG1, ARMCX3, MB, IL36G, HHLA1, JHY, PCDHA1, ST6GALNAC6, NUTM2B, NUTM2D,
NUTM2A, PPIG, ARHGAP18, INPP5B, ST8SIA1, OR5AC2, GCNT1, CGB5, POTEJ, CDH18, GNMT, OR5AS1, DOK3, OR4N2, FBXO38, SEMA3E, UGT2A3, YJU2, LHFPL1, MAP1LC3A, ANKRD12, CYP2C9, SLAMF7, VRK2, GLYAT,
PRR20E, PLGLB1, WNK4, PODXL, NPIPB13, DNAH1, RPL13A, RTL3, TAS2R41, ALG9, LSMEM2, NT5E, PCDHA2, BTNL8, RNASE7, CCDC196, SCYGR5, TDRKH, CD300LD, CNPY3, ZSWIM5, TMPRSS15, HAX1, GUCA1C, ZNF416,
SELENOH, EBLN2, GNRH1, ANGPT1, BMS1, SLC35A1, DNAJB7, TNFRSF19, GNB5, IGFN1, COPS4, MREG, VXN, HSD3B1, TCF7L2, KLKB1, OR5L2, DDX59-AS1, OR1J4, P2RY10, OCSTAMP, BSN, MMP3, ACSS3, SPATA24,
ADIPOR1, HMGN5, SH3BGRL, ANKS4B, KASH5, NMUR2, ADGRG4, SYNGR3, PRSS16, SMC3, LYPD8, DDX25, IL26, FHIP2A, CEP15, SPATA9, HOXA1, DDX1, PRSS2, BRPF3, LRRC19, OR56A3, AP2A2, CEACAM6, HSFX4,
RPL36A, BTK, RPL36A-HNRNPH2, DCAF8L2, ALKBH8, SPRYD4, LGALS14, EIF2B5, PSMB9, LPA, MRLN, ZNRF1, CATSPERT, PLPP6, OR2T8, NWD1, TRIT1, CALR, LKAAEAR1, PIK3C2G, EPX, ADAD2, LYPD2, PCARE, NUP155,
RPTOR, SCNN1D, OR2M4, CALHM4, KRT33A, ITPRID1, TNFSF13B, SAP18, SLC16A1, OR13C5, TOX4, PKD1L3, EPCIP, OR4D10, BAZ2B, PRSS8, OR2T12, MYH14, SMTNL2, C1GALT1C1, OPN1MW3, ZACN, CHEK1, CRLS1, REG4,
DEPDC4, ASB17, AZIN1, PDE6B, RANBP6, RASSF8, SPC25, LCE1C, DPM2, MASP1, RXFP2, TBC1D23, CA14, TOMT, LHCGR, PLOD2, SMCP, C1S, KIF7, C1QTNF7, EIF4B, SH3BP5, DNM2, RRP36, CCT8,
MAP4K2, SAP30, TTYH1, CXCL6, POLI, ZNF679, PDZD11, JRK, CAPN12, ROBO4, RHOJ, DYNLL2, OLIG1, FAM110A, SEC14L4, TMPRSS3, ANGEL1, LRRC74A, SRP68, LIMCH1, SMARCA2, GDF3, PSD4, TEX14, IGBP1C,
SPACA3, KRTAP20-4, HYAL4, C2CD2L, METTL6, PDE8B, TMEM273, FAM111A, ADAMDEC1, DDC, MBD3L2, KRTAP21-1, CES5A, FPGT-TNNI3K, OR8B3, MACC1, DUSP19, SLC22A13, MYL2, USP11, ABHD14A, PHF24, OCA2, QTRT2, ANKDD1A,
AMBN, ANKRD34C, ACTL10, SLC22A9, B4GALT3, PLAAT4, C1R, SLC15A5, MAGEA9, STMN1, DLX4, ARHGAP15, ZNF558, PP2D1, ITIH3, TRIM39-RPP21, SETD4, ZNF175, PTBP2, CLASP1, TP53RK, TCERG1, RNASE12, CLEC2A, CRTAP,
GON7, P2RY6, ARMC12, NEU2, DDX56, THOC5, TYW3, CRYZ, TPD52, SIGLEC8, PCDHA10, PDHX, OR13C8, B3GALT2, FOXA1, CRTAM, CT45A7, PCDHGA5, ESD, LRFN1, TRRAP, SFT2D2, LARP4, FAM13A, DUS2,
SEPTIN6, HLA-DQB2, ZNF793, NALF2, SERTM2, SLC17A1, FAM187B, GARIN1B, NTNG2, TARP, TOMM5, PLAU, CXCL11, CMC1, PMP22, RHOQ, SDHB, ECT2L, AGL, CTSH, CSTF2T, OR1S1, LIPT1, TSGA10, SCYGR4,
VEPH1, CD300LF, CARD16, AAAS, RPUSD4, SIRAL1, TMEM26, MUC22, ZBTB40, KRTAP10-8, DEFB121, SSC4D, FAM90A10, LRTM3, KCNJ16, PYCARD, CT45A10, OR2T6, CLCA1, HERPUD1, BLK, AQP6, KRTAP17-1, S100A9, PSMC3IP,
NEUROD6, SPON1, MAGEC3, SGMS2, LMO3, OR2B3, CMTM3, F13B, GRIFIN, CLDN3, KRT20, ATAD3A, TNFAIP2, ZNF366, ZNF532, OR12D1, TTC23L, ATAT1, MINAR2, NTN5, ZNF226, SMIM20, TMEM213, ERN2, TMC8,
TMT1B, CLIP4, SLC46A2, PRXL2A, TMEM117, IGSF8, OR4K17, ALG10B, PLAC8L1, PGLYRP4, TAX1BP1, HTR3E, TRNT1, IL5RA, RPS4X, VAMP1
